Organism: Sus scrofa
Source: Gene Ontology annotations
Aspect: biological process
Evidence codes: IBA biological aspect of ancestor; IEA electronic annotation; ISS sequence or structural similarity

Genes annotated directly (7):
- ARL8A (ADP ribosylation factor like GTPase 8A): involved in, IBA
- ARL8B (ADP ribosylation factor like GTPase 8B): involved in, IBA
- BLOC1S3 (biogenesis of lysosomal organelles complex 1 subunit 3): involved in, ISS
- BLOC1S5 (biogenesis of lysosomal organelles complex 1 subunit 5): involved in, ISS
- KIF3A (kinesin family member 3A): involved in, IBA
- NEFL (neurofilament light chain): involved in, IEA; ISS
- SPAST (spastin): involved in, ISS

Genes annotated directly: involved in, IEA (10):
- AP3B1 (adaptor related protein complex 3 subunit beta 1)
- AP3S2 (adaptor related protein complex 3 subunit sigma 2)
- BLOC1S1 (biogenesis of lysosomal organelles complex 1 subunit 1)
- BLOC1S2 (biogenesis of lysosomal organelles complex 1 subunit 2)
- BLOC1S4 (biogenesis of lysosomal organelles complex 1 subunit 4)
- HAP1 (huntingtin associated protein 1)
- MGARP (mitochondria localized glutamic acid rich protein)
- RAB21 (RAB21, member RAS oncogene family)
- SNAPIN (SNAP associated protein)
- SOD1 (superoxide dismutase 1)

Further genes annotated to more specific terms (10):
- DLG2 (discs large MAGUK scaffold protein 2)
- AP3D1 (adaptor related protein complex 3 subunit delta 1)
- HSPB1 (heat shock protein family B (small) member 1)
- NETO1 (neuropilin and tolloid like 1)
- DTNBP1 (dystrobrevin binding protein 1)
- MAP1A (microtubule associated protein 1A)
- KIF5C (kinesin family member 5C)
- KIF5B (kinesin family member 5B)
- KIFC2 (kinesin family member C2)
- TRIM46 (tripartite motif containing 46)

GO term: anterograde axonal transport
The directed movement of organelles or molecules along microtubules from the cell body toward the cell periphery in nerve cell axons.
Identifier: GO:0008089
Synonyms: anterograde axon cargo transport
Parent terms: is a axonal transport
Child terms with annotated genes: anterograde synaptic vesicle transport (11); anterograde axonal transport of mitochondrion (3); anterograde axonal protein transport (4)
